Atg12 transferase activity
Canis lupus familiaris, Gene Ontology annotations

Catalysis of the transfer of ATG12 from one protein to another via the reaction X-ATG12 + Y = Y-ATG12 + X, where both X-ATG12 and Y-ATG12 are covalent linkages.

Identifier: GO:0019777
Parent terms: is a ubiquitin-like protein transferase activity
Child terms with annotated genes: Atg12 conjugating enzyme activity (1)
Aspect: molecular function
Evidence codes: IEA electronic annotation

Genes annotated directly (1):
- ATG3 (autophagy related 3): enables, IEA

Further genes annotated to more specific terms (1):
- ATG10 (autophagy related 10)
